Phosphopantetheine adenylyltransferase (PPAT)
Therapeutic Target Database, literature-reported target

Gene: COASY
Synonyms: Pantetheine-phosphate adenylyltransferase; Dephospho-CoA pyrophosphorylase; COASY
Class: Kinase
EC number: EC 2.7.7.3
Function: Bifunctional enzyme that catalyzes the fourth and fifth sequential steps of CoA biosynthetic pathway. The fourth reaction is catalyzed by the phosphopantetheine adenylyltransferase, coded by the coaD domain; the fifth reaction is catalyzed by the dephospho-CoA kinase, coded by the coaE domain. May act as a point of CoA biosynthesis regulation.

Drugs by highest clinical status
Terminated: PTX-007011 (inhibitor)
Investigative: 4'-Phosphopantetheine (inhibitor); Dephospho Coenzyme A (inhibitor); Coenzyme A (inhibitor); 2-Methyl-2,4-Pentanediol (inhibitor)
